# SNRPA1

Organism: Homo sapiens
Source: Harmonizome dataset Pathway Commons Protein-Protein Interactions
Set type: interacting protein
Association: protein-protein associations from low-throughput or high-throughput protein-protein interaction data
Measurement: association by data aggregation

small nuclear ribonucleoprotein polypeptide A'.  (NCBI Entrez Gene Database, 6627)

Genes (1525):
RFX1, SSRP1, ATP5F1D, NOB1, NCAPH, ILF3, NAA38, PECR, PPID, PSMD3, PKN1, BZW1, YEATS4, MARK4, AURKB, CDC20, CCT7, EIF3H, AFDN, CTNND1, GTF2I, DAP3, MAP2K7, SAFB2, LSM7,
RNASE3, ARHGEF2, CCT3, FTSJ3, SMURF2, MARS1, HSP90AA1, MYL12B, EPPK1, POLR3A, GNL3, ATP5PB, RFX5, GNAI3, RPL38, ILF2, ATP5PO, CDK9, HIP1R, RRBP1, COPG1, ZNF638, PEG10, HSPB1, RPS14,
ERH, UPF1, ALDOA, CNBP, HNF4A, PSIP1, AFG2A, ZC3H14, PSMA7, H2BC1, DUS3L, MNDA, VCL, RARS2, PRRC2C, RFC1, ATP5PD, HNRNPH2, SCRIB, PAICS, CSNK2A1, GEMIN2, MARK2, PUS7L, DR1,
RPS24, ITGA5, MGME1, SMARCAD1, UTP14A, SNU13, UTRN, DNAJC8, EIF3G, DDX3X, RPS26, NOP16, SNRNP40, PSMD11, CELF2, ACACA, NONO, RBM7, NSF, TARS1, TOX4, RRS1, UBN1, COL17A1, ANAPC2,
NOC4L, HMX2, H4C6, MAP1S, NSRP1, KIF2C, ABCE1, RPS6KA1, TRUB1, GPRC5A, PTGES3, RBBP4, GSK3B, SNRPB, POLR3E, GALK1, HSPD1, ESF1, RPL35, TNK2, PSMA6, MTHFD1L, RFC3, GPATCH11, P3H1,
DDX54, MRPS14, AZI2, VAPA, GCN1, BTAF1, EHHADH, DNAH1, CDC27, SNRPN, SRPRB, SUGT1, SMC1A, PELO, PATL1, GNB1L, TUBGCP2, POLR1A, PRP4K, MATR3, RPL8, LUC7L2, MRPL18, CAPZA1, POLR3F,
RBM4, HIC2, PFKM, SSB, CUL1, TMOD3, MRPL40, XRCC5, MED12L, AHNAK, CNOT1, PCCA, HNRNPLL, SERPINB12, QARS, EPS15L1, IGSF8, SRP14, NDC80, HSPA8, RBMX, JUP, WRNIP1, MRPL43, CRCP,
LMO7, FARSB, AGRN, VCAM1, RPP38, TIAL1, DDX47, CSTF1, DAZAP1, ZYX, ECT2, HSPA9, WDR36, POLR2B, UBR4, KCTD12, TLN1, ULK3, PICALM, TSG101, MSH3, H3-3A, YBX1, KRT7, CACYBP,
SLIRP, RNF130, PARVA, DARS2, CGGBP1, BMS1, DDR1, WDR6, MCCC1, CLASP1, TRMT6, LUC7L3, KRT9, ACAT1, SDAD1, RNF17, OXSR1, SMURF1, TOMM22, CHTF18, INTS3, RBM28, DIDO1, SMARCA4, HIP1,
SMCHD1, SIK3, SARS1, H2BC11, EGFR, FANCI, DHX38, RPS23, SUMO1, RPS3, LRRC59, TSLIG3A, CAVIN3, MIF, CSNK1A1, DECR1, KIF11, NUMA1, C19orf53, MRPS27, ESYT1, RPS10, PLRG1, SETX, RBBP5,
SUPT16H, RPS6KB2, PRPF19, PDHA1, EIF2S2, MICU2, DNMT1, DDB1, RPL30, COBLL1, RAD50, KRT15, RACK1, RPN1, SNRPD2, LSM14B, BCLAF1, RPL13A, PPT1, SRP54, DDX18, SF3B4, RPS4Y2, TCERG1, LARP1B,
EIF4A1, ARF6, PES1, H1-2, SPTAN1, HNRNPUL1, RBM26, CDC16, LONP1, XRN2, HADHB, FSCN1, RPS12, POLD3, KHSRP, CCNT1, RBM15, PUS1, MYL6, UTP18, BMP2K, HNRNPA3, ANXA11, MARCKSL1, AIMP2,
DLST, HDAC1, CCAR1, EFTUD2, RPS3A, DHCR24, RPS18, RPL36, NUP210, MRPS7, FLNC, NPM1, ITGB1, XPO5, LAMA5, ITGA4, RPA1, RALY, CSDE1, CDC23, DKC1, HBS1L, KRT8, HNRNPDL, SAR1B,
GSK3A, DDX39A, CCDC86, CCT5, PRKAG2, HKDC1, G3BP1, RPS21, LYPLA1, ANP32B, UBE2S, SND1, MCM4, AZU1, ARL2, ZRANB2, ERAL1, TTC33, TOP2A, PPIG, LARS1, YBX3, AUH, TNPO1, IPO7,
SRP68, MARK1, SNRPD1, HACD3, RAB10, PHF5A, MYO15B, NBN, PARVB, PI4KA, LYAR, SIK2, PRPF31, MAP7, NFATC2IP, LARP4B, ASNS, CSTF2, YWHAG, SF3B1, ABCF3, BAZ1A, EPS15, TFPI, BUD23,
SMC3, POLR2E, EXOC4, ASCC3, CCT2, HNRNPAB, ARF5, CFL1, NIBAN2, AIFM1, TOE1, ARGLU1, NSUN2, UCHL5, PRRC2A, VDAC1, INTS6, MKI67, PPP2CA, DPY30, ZFR, NELFB, MCM6, EPB41L3, ACO2,
KLB, RPL6, COPS5, PTBP1, GNL2, MTREX, PSMB6, PCNT, PRCC, GRB7, DNM2, SUPT5H, ZNF326, FERMT3, MARCKS, IFIT1, NOP2, RPA3, GNB1, MCM5, GTPBP1, SART3, PTCD3, PPFIA1, EEF1E1,
RBM14, PKM, SOX15, SGPL1, TRIP13, HPSE, SATB1, SIN3A, BCAP31, SRRT, GVINP1, LYZ, PPP1CB, DDX3Y, LENG9, NARS1, FMR1, RPL14, MOV10, PSMC3, RPL23, RPS7, MRPS31, EIF4A3, ALDH18A1,
TRIM29, ATIC, COPB1, RARS1, DDX42, FGFBP1, EEF1A1, CDK3, TRMT112, SNX12, VTN, ITGB4, SLC3A2, NUP93, ITSN2, IFIT2, TMEM214, TUBGCP3, NUP155, HSP90AB1, TP53BP1, NUF2, GFAP, NSUN5, MRPS18B,
XPO1, PNKP, ASCC2, PHGDH, PAFAH1B3, CHD4, LIG3, DDX41, HMGB3, PCBP2, FUS, SRSF6, RBM12, FBL, HEXIM1, PIP4K2A, INTS8, TJP2, SSR4, BYSL, SHROOM3, PRDX3, DIMT1, CTSD, TFB2M,
RPN2, LDHB, DSG1, RPL23A, HUWE1, EEA1, ACOX1, ASF1B, SMC4, SNW1, KRT16, POLRMT, EED, POLR2H, ARCN1, BRD8, AP2M1, MAPK14, RPL26, FXR1, RPL3, DSP, TRAP1, UBAP2L, UBL5,
PFN1, GEMIN4, POLD1, DYNC1LI2, PEG3, PRDX6, NOP14, DDX19A, ABT1, GTPBP10, EIF6, DNM1, INTS1, DDX46, RFC5, NCAPD2, IKBKE, RPS6, RCC1, DHX16, ANAPC1, APOB, HARS2, DDX5, TANC2,
AURKA, THOC2, UFL1, DYNC1LI1, SEPTIN9, RRP12, KHDRBS1, TALDO1, CDKN2AIP, EEF1D, GTF2E2, PRKCA, BCAS2, CHD8, APRT, KRT80, RNMT, TUBA4A, PSMB5, HSPA5, SACK1H, KRT13, COLGALT1, EXOC2, MRTO4,
EIF4G2, MRPS23, SCAF8, SEPTIN7, HIRA, GUF1, BOLA2, GNB3, SNAPC4, GEMIN5, EPB41L2, EMG1, RPS8, EXOC7, NIP7, ZNF346, FEN1, EIF3I, RFC2, FAR1, CLINT1, SEC31B, MED12, HNRNPF, SLC2A1,
UPF3B, RPS6KA6, PSMD2, EIF5B, SKIC8, SNRPA, MSI2, ENAH, RPL12, LUC7L, ROCK2, RPL18A, AP2A1, CKAP5, PDCD10, RPS28, ACTR3, MYL4, HNRNPM, UTP3, GSDME, GEMIN6, PSMA2, EIF3B, ARHGEF1,
USP39, HNRNPR, HEXIM2, NUP205, TARS2, EIF2S1, MRPL48, DCTN2, CAVIN1, EXOSC4, SUMO2, HNRNPC, EDC4, TXN, ETV6, MPG, FKBP4, IGF2BP2, PYCR3, CSNK1A1L, SERBP1, SF3A2, PUS7, H1-3, PSAP,
PRKCI, MARK3, RPS13, SYK, PSMB3, FUBP3, DBR1, MSH6, TNK1, IGF2R, S100A16, SUB1, HNRNPL, RPA2, PSMC4, KRT1, RPL10A, MAP3K11, SSUH2, ORC3, ZCCHC8, MRPS9, STK10, SF3B5, MDH2,
CALCOCO2, PSMB2, CCDC97, PCM1, AP2B1, PSMC5, VASN, HLTF, SRSF11, SEC23A, PSTPIP2, GULP1, CPSF7, ACTL6A, SRSF1, RPS25, ZBTB1, CRYBG1, DOCK5, EIF2S3, MDN1, CCDC88C, MRPS15, CTSH, ISG20L2,
LIN7C, RPL27, DIAPH1, YWHAQ, VPS36, SF3B3, IFI16, ESD, PSMA4, XAB2, DDX1, ACSM3, AARD, ACOT8, TNIK, LSM6, UTP23, RBM45, SQSTM1, GNAS, MAGT1, ISY1, SRP72, EIF2B4, STK4,
ARFIP1, NOC3L, RPL17, VHL, CNP, RPLP0, AP2S1, GPKOW, ALYREF, POLD2, LGALS3BP, NELFE, TUBG1, DCD, PRPF8, MRPS12, ARPC4, ARRB1, NAT10, RAD18, MRPS2, HADHA, TMPO, LDHA, TUBB4B,
DST, POLR2A, EIF3E, BRD7, HRNR, METTL18, H1-1, RTCA, TFRC, PLEC, GRSF1, TPR, ATXN2L, FCF1, HTATSF1, HBG1, AK2, HSPA6, CCT4, S100A10, PSMD12, EIF3M, RAP2B, HNF1A, PRKDC,
STRAP, ATAD3A, DSC1, PRPF3, DHX30, KCNAB2, SRSF7, AGFG1, RPS11, RCOR1, PRKAB2, MPHOSPH10, RPL7, TDRD5, ACOT9, COPB2, RPL4, MTFMT, ERCC1, MTA3, TBL1XR1, COPG2, RBM10, RPS5, DNAJC10,
CTCF, VAMP8, S100A7, TAF5L, RPL18, FHOD1, ZC3H4, PABPN1, PLK1, IGF2BP3, ITPK1, CPT1A, PCCB, ESYT2, CHCHD1, KRT77, YWHAZ, HEATR1, IFIT3, PSMC6, AKAP1, NUP107, DIS3, GOLGA2, ZBTB7C,
CNOT12, CAPRIN1, CKAP4, TMEM109, RIF1, RPS9, CAMK2D, SNRPD3, RAB35, SMNDC1, MAD1L1, RPL26L1, YARS2, GPATCH4, RPS4X, RPS19, UNC45A, KRT18, EIF4G1, KRT6A, RPL28, UBC, PC, RAC1, HDAC2,
DDX28, CPSF1, SRP9, YARS1, NFKB2, CWC15, BUD31, SEC31A, ARID1A, PFKP, POLR3C, CFAP410, FANCD2, PPP1CA, SEH1L, RTCB, EHMT1, ANXA2, PNPLA6, ATP5F1C, RPL5, MYBBP1A, ANKHD1, DNAJC9, VIM,
STON2, MED16, RPL7A, KIF2A, KRT5, SHMT2, EIF2D, SEC24C, ARPC3, BRD2, SLTM, UBA5, SLX9, SNRNP200, MCM7, NACA, IPO9, ALDH3A2, RBMS1, FLG2, HSPA1B, ETF1, CAMKK2, SRSF9, TUFM,
PYCR2, PFDN2, NRG1, NCBP1, NCOR1, HNRNPA2B1, FASN, SRPRA, TECR, SMARCC1, PRPF6, SFI1, DDX56, SREK1, MRPS35, RPP30, MRPL15, HLA-B, EHD4, STK33, REPIN1, ASPH, CRTAP, RNF32-DT, EHD1,
PSMB1, ZC3H15, H1-10, TTN, PDF, STAMBPL1, MYH9, ARF1, SUZ12, NME2, TRMT2A, MCM3, POLG, DCXR, KARS1, TIA1, MRPL11, RPS2, PIM1, PABPC1, ENO1, TRIM21, TSLIG3B, GTF2B, DLAT,
KIF21A, POLR2I, CYCS, DDX55, RECQL, NDUFS1, PRKAA1, TRMT1L, MAP4, USP7, CDC73, EPN1, GSTP1, COASY, UBE2N, FERMT1, DOCK8, CPSF6, NAP1L1, DDX39B, RPS6KA4, SMU1, EXOC5, SPEN, EIF4A2,
YWHAE, GRPEL1, SPATS2L, POP5, MRPL12, KTN1, TBL2, PPP1CC, RPL15, RPSA, MPO, CRKL, MRPS18C, MED4, SYMPK, NOC2L, MCCC2, PNO1, RUVBL2, SRM, SNX2, UMPS, HK2, SMARCB1, CPSF2,
NDUFS3, POLR2C, TCP1, PGAM5, BRD4, RBM22, MRPL9, EIF3F, BLVRB, GEMIN8, KRT19, APOE, NOA1, BUB1B, SFPQ, KANSL1, LMNA, RUVBL1, GATAD2A, IMMT, FASTKD2, UBE2M, PRKCD, MTA2, U2AF1,
GANAB, TRIM25, RPL13, AQR, GAPDH, KRT73, HNRNPK, SRRM2, EXOSC10, POP4, MRPS34, EIF3C, HMGA1, DHX15, SLC25A3, PUM3, H1-4, PIAS1, GTF3C1, CHLSN, TRMT61A, KRT6B, NIPBL, KNL1, A1CF,
KDM1A, RPS16, GTF2E1, UPF2, ARG1, EIF4B, THRAP3, FIP1L1, SART1, NOP56, RAVER1, CWF19L1, MYO18A, ELP1, TSN, DDX23, SRSF5, MTDH, CCT8, CHD3, IMP3, NIPSNAP1, GAR1, SNAP29, TUBA1B,
CNOT3, EXOSC5, HMGB2, SRSF4, WDR18, VPS33B, TSLIG2, LARP4, NQO2, PSMA3, ARAP1, ANXA7, EIF3D, TUBB3, EWSR1, EIF4H, RPS20, PSPC1, ACTB, ZC3HC1, SLC1A3, DARS1, SRSF3, NAA15, TPX2,
DNM1L, NUDT21, CARD10, BUB1, AGBL1, MYH10, TRDMT1, PMVK, RXRB, STK3, USO1, CDC42, PLOD3, USP24, LSM1, RPL24, RPL31, MVP, RBM19, PSMD1, FER, RPLP1, GLRX3, NARS2, SURF4,
RBM17, POLR1C, SMARCD1, HNRNPU, NOLC1, AAK1, ABCF1, MOGS, CSTF3, RPL27A, SYNE1, SNRPG, PARP1, PSMD9, RTRAF, DDX21, ANAPC7, HP1BP3, CAT, HAUS7, KIDINS220, MRPS16, KRT14, CTSG, MACROD1,
TBK1, MAPK1, MSN, TUBGCP4, SNRPF, RAB5C, POLR3D, ATP5F1A, AIMP1, UBL4A, STAB1, PABPC4, KPNB1, PDCD6, LAS1L, AARS1, GOLGA7, TYMS, STAG2, CCNB1, TWF1, HNRNPH3, GAK, TUBB6, DDX27,
DEPDC7, GTF3C4, COL8A1, RPS15, ANLN, MEPCE, MELK, LSM2, DDRGK1, SNRNP70, PRMT5, ERI1, LSG1, PSMD13, IK, HNRNPA0, GSTK1, NPLOC4, CCT6A, CAD, NUSAP1, STAT5B, RPL36A, RBM27, MSH2,
USP49, PNN, FAM120A, NUFIP2, RFC4, ADD1, PTPN11, RPL10, NUDC, MRM1, PPM1D, LRRC47, RBM42, RCC2, THAP1, RPS17, MAGEA6, ASF1A, RPL21, EEF1B2, RPS19BP1, UBA52, TRIM28, PKP3, POLR3B,
RPS6KA3, PSMC2, EPB41, SMARCA5, PSME3, GEMIN7, MET, PRDX1, DNAJA1, DDX6, MRPS28, PPP1R10, PSMC1, KPNA2, SMARCC2, LYPLA2, H1-0, TARDBP, SUPT4H1, IGF2BP1, HNRNPUL2, MAPRE1, PNP, POLR2D, HSD17B4,
CAMK2G, MAGEE2, ANXA1, CASP4, PTBP2, ZCCHC3, XRCC1, PRKAA2, RANBP1, SPTBN1, POLDIP3, PPP2R1A, RBBP7, FN1, CLTC, PRKAB1, CIRBP, LIMS1, ERLIN1, ICAM1, BUB3, ALB, ME2, ELF2, MCM2,
U2AF2, SRSF2, AP1B1, STAT3, TP53, POU2F1, HDLBP, DDOST, DDX17, S100A8, METTL1, PBXIP1, MED1, VASP, POP1, LAD1, RPL32, THBS1, ZC3HAV1, YES1, PHB1, KIF4A, NAPA, TLN2, DHX8,
ERCC6L, H2AC4, RPL22, COPA, ADD3, MACF1, TNFAIP2, EPB41L1, AKAP8, PCBP1, IQGAP1, STOM, ACLY, CNOT10, XRCC6, GTF3C2, NUCLEOLIN, RANBP2, YWHAB, TJP1, EPS8L2, C1QBP, FUBP1, PDPK1, WDR33,
DYNC1H1, CAPG, THUMPD1, EMD, SEPTIN11, IFIT1B, LRWD1, HSP90B1, NACC1, SPR, ELAVL1, LRPPRC, RBM39, NF1, PLCD3, IDS, DMAP1, HNRNPA1, EIF3L, SCYL2, SMARCE1, EEF1G, LSM11, KRT17, MICU1,
NOP9, FAF1, HDAC6, GMPS, PARN, ZC3H11A, CUL3, TOP1, ACTR1A, EXOSC6, LRRC1, RPS15A, LAMP2, PGD, LMNB1, PFKL, RPS29, SRRM1, TCOF1, PDHB, RPLP2, CTNNA1, RPS27, TRRAP, VPS35,
GOLGB1, STK24, DBN1, SET, SCAP, DNAJC13, PSMA5, TBC1D15, NUP188, RAP1B, YTHDF2, SHC1, MRPS17, DDX50, BANF1, PAK4, DYNLL1, SNRPC, MRPL16, EIF3K, MTHFD1, H1-5, SENP3, FLNB, VPS33A,
PTBP3, RBM3, UHRF1, DDX19B, ACTR2, HEBP1, MRPL41, DTYMK, GART, BID, SEPTIN2, GRWD1, ADNP, EIF3A, DRG1, TSR1, POLR1G, SNRPB2, RPL37, DDX20, IMPDH2, CSE1L, KRT2, LSM14A, USP10,
GTPBP4, NXF1, MAPK8, PRMT1, CHD1L, YTHDF3, SF3B2, FYTTD1, SRI, HNRNPD, RPL19, CSNK2B, DHX9, MRE11, PPIH, KRT10, RASAL3, PKN2, NCAPD3, GTF3C5, EPRS1, HMGB1, STAU1, SF3A1, PDLIM7,
SLC27A2, DYNC1I2, CHEK1, FLOT1, YLPM1, LRRC40, LSM3, HBZ, IPO5, RACGAP1, MRPS26, PUF60, SMN2, RSL1D1, VPS51, SMC2, ORC2, MRPS11, TIMM13, GP1BB, APOBEC3C, PRPF4, MPP2, FOXK1, G3BP2,
NOM1, PRKAG1, DRAP1, HARS1, CMSS1, SF3A3, UBE2NL, ZFP91, RPL11, TANK, PUM1, GPS2, CDK2AP1, TUBA1C, ZNF787, CAPZB, CHERP, STIP1, PPIL4, HSPA12A, TAF15, SYNCRIP, EML4, CELF1, HNRNPH1,
NMT1, CPSF3, TFAM, TRA2B, HSPE1, LARP1, TRAPPC3, RANGAP1, ACTN4, TTLL12, MAP2K4, SEC61B, NOP53, LGALS1, TUBB, U2SURP, PTRH2, IARS1, HELLS, CDC5L, MAP4K4, SNRPE, API5, SSBP1, CORO1C

Link: http://www.ncbi.nlm.nih.gov/gene/6627
